Organism: Homo sapiens
Source: ChEA3 tissue library, prostate
Content: genes co-expressed with the factor in samples of this tissue

Co-expressed genes (300):
RP11-321E2.2, U66059.29, OR1I1, OR10R3P, NPAP1P6, MTCYBP20, SKINT1L, GOLGA8F, UGT8, GOLGA8CP, OR7A1P, MTCYBP24, OR4A47, LRTM3, OR4A19P, GABRA6, SPATA31D2P, REXO1L1P, ZNF733P, WDR87, OR4B1, SPATA31D1, OR4M1, STARD8, RP11-313I2.5,
RP11-1217F2.18, OR6C3, OR7A10, OR10A7, OR4K6P, RP11-1E11.2, AC000374.1, HTR4, ANKRD26P3, PABPC1P6, DNAJA1P1, SPATA31D5P, OR5J1P, OR10T1P, OR4A42P, OR5W1P, ACTR3BP2, MTATP6P4, OR5AK3P, CTA-369K23.1, DDX43P1, CLEC2A, OR2J1, OR4A4P, HCN1,
MTND1P2, FTO, TRIM22, MTCO1P47, MTND5P7, OR7G2, MTCYBP19, BIN2P2, RP11-511P7.4, OR8U1, MC2R, OR10R2, SPAM1, WDR41, EIF4HP1, RP11-740C1.2, ACTR3BP5, NPVF, OR4A8, ELL2P4, RP11-560A7.1, ROCK1P1, OR7E19P, RP13-977E11.1, MTND4P5,
LDHAL6CP, PACRGL, AC009091.1, FRG2LP, CTD-2516K3.3, OR10K1, OR4A46P, TBC1D8B, ZFRP1, CYSLTR1, RP11-497J7.4, OR10J9P, ZNF479, PNPT1P2, NPAP1P4, OR4A14P, OR8H2, OR10C1, OR4K7P, AGGF1P5, OR4K2, IGSF1, DOCK11P1, OR2F1, RP11-234B24.5,
OR6Y1, RP11-1217F2.21, ST8SIA3, GARIN3, RP11-417J1.3, NPM1P27, OR4H12P, AC092646.1, PRNT, MTND2P4, KIR2DL2, RP11-959I15.1, OR4C48P, OR4C7P, OR4T1P, MTCO1P51, OR6K6, OR7G1, OR13C4, B3GALNT2P1, OR5W2, AC112198.1, MROH2B, CFAP54, HYAL6P,
NARS1P2, DEFB125, TBC1D32, OR2J2, OR10R1P, OR10U1P, OR5BC1P, RHEBP2, RP11-25D10.2, RP11-613G13.1, OR5M4P, AC026369.1, PDZD9, AC009541.1, ZNF804B, NLRP13, OR5AS1, AIFM1P1, PABPC1P13, DNTTIP2, FERRY3, MAB21L3, CFAP53P1, RP11-55C6.1, OR1S1,
OR10D5P, FECHP1, OR10K2, KIR3DL1, RP6-22P16.1, RP11-47I22.4, OR5D13, OR4A41P, UGT3A1, KPNA5, ODF1, OR5AZ1P, SLC16A2, ANKRD36BP2, AC009299.4, RP11-10E6.1, KRT77, SULT1B1, FTH1P9, RPL36A-HNRNPH2, NMNAT1P5, ASTN2, TXNDC8, TMCO5A, AC005255.5,
AC092568.1, RP4-808O4.2, STK3, CTD-2571E19.3, MUCL3, ABCB10P1, HAUS6P2, RP11-1082L8.1, OPCML, OR5BS1, RBPJP7, TRIM51HP, OR11G2, KCNS2, MTCYBP15, MAPK9, SYAP1, OPRPN, OR4K11P, BMI1P1, RP11-507K13.4, BLOC1S6, MTND1P30, MTND2P13, OR10J5,
IQCB2P, GOLGA6L22, TOPORSLP, OR2J4P, CEACAMP1, MAPKAPK5P1, SRRM4, RP11-618I10.2, RP11-432M8.5, SPATA31D4, TMEM182, RBM48P1, OR9M1P, TAAR2, RP11-572H4.1, ASB3, ADAMTSL3, OR7E94P, FOXR2, ATP8B5P, FOXD4L5, OR6C70, TMCC1P1, DCSTAMP, RP11-159H10.1,
ZNF735, OR6C7P, OR5M6P, CUBNP1, OR56A1, RPL21P75, OR8U3, PABPC1P12, MTCO2P18, RP11-362I1.2, OR6C1, OR5L2, RP11-101E19.7, MTND2P6, OR4A9P, AC083760.1, RP11-126O22.7, HTN1, ZNF962P, AC005255.6, OR4A7P, OR5AL1, OR4A5, RP11-158O16.1, OR4C13,
BMP10, MIPEPP2, OR6P1, SPINK9, TFAMP2, EI24P4, RP11-204E4.4, OR1G1, RNASE9, TPD52L3, TRIM51, GPR139, SPANXN1, OR5K1, GABRR3, OR2M7, EXOC7P1, OR6C4, NLRP9P1, RP11-75A9.1, MRE11P1, KCNV1, MIPOL1, TRIM51CP, MCF2L2,
SALL4P6, KLHL33, RPL12P16, RIMBP3, CH17-164J11.1, IL6RP1, ANKRD30BP2, TAAR6, MGAT4C, TRIM60P19, UGGT2, SDCBPP2, OR1S2, GRAMD4P7, RP11-8L8.1, OR4C9P, OR2M2, ADAM20P3, KRTAP6-1, PRAMEF30P, USP17L11, KIAA1328, AADACL2, RP11-794P6.2, RAB3C

Transcription factor: NEUROD4 (neuronal differentiation 4)
